Organism: Arabidopsis thaliana
Source: AGRIS AtRegNet

DAP-seq targets, PMID 27203113 (667):
ABCB1, ABCB22, ABCG5, ABR1, ACA10, ADK1, ADS2, AGL77, AKRP, ALN, AME3, ANL2, ARF6, ARR11, ASP2, AT-HF, AT1G01225, AT1G01453, AT1G04430, AT1G04480, AT1G04680, AT1G04800, AT1G05310, AT1G05870, AT1G06148,
AT1G06640, AT1G07280, AT1G07870, AT1G07920, AT1G09920, AT1G09980, AT1G11850, AT1G13930, AT1G15825, AT1G16630, AT1G17270, AT1G17620, AT1G18360, AT1G19000, AT1G19835, AT1G19960, AT1G20132, AT1G20970, AT1G22290, AT1G25320, AT1G26240, AT1G26650, AT1G26850, AT1G26880, AT1G28180,
AT1G28600, AT1G29160, AT1G29240, AT1G29470, AT1G29730, AT1G29760, AT1G30475, AT1G30720, AT1G30730, AT1G31720, AT1G31850, AT1G32290, AT1G32630, AT1G32975, AT1G35700, AT1G35830, AT1G36150, AT1G37036, AT1G44890, AT1G45140, AT1G45688, AT1G49150, AT1G49220, AT1G49490, AT1G50910,
AT1G53163, AT1G53210, AT1G54450, AT1G54500, AT1G55365, AT1G56520, AT1G56670, AT1G58643, AT1G61660, AT1G61860, AT1G62330, AT1G62970, AT1G63830, AT1G64385, AT1G64490, AT1G65710, AT1G67760, AT1G68470, AT1G69950, AT1G70270, AT1G70630, AT1G70960, AT1G72160, AT1G72290, AT1G72500,
AT1G73240, AT1G73750, AT1G75710, AT1G75800, AT1G76185, AT1G76610, AT1G76670, AT1G76870, AT1G76940, AT1G77260, AT1G77880, AT1G78040, AT1G78070, AT1G78310, AT1G80130, AT1G80960, AT2G01023, AT2G01680, AT2G04500, AT2G05590, AT2G07180, AT2G07704, AT2G07806, AT2G09187, AT2G09800,
AT2G10510, AT2G12646, AT2G15320, AT2G15880, AT2G16750, AT2G17064, AT2G17695, AT2G18540, AT2G18670, AT2G19700, AT2G20030, AT2G20110, AT2G20740, AT2G20784, AT2G21230, AT2G22900, AT2G23690, AT2G24650, AT2G25130, AT2G25430, AT2G25760, AT2G26240, AT2G27310, AT2G28120, AT2G28810,
AT2G29670, AT2G29970, AT2G32380, AT2G32520, AT2G32710, AT2G33550, AT2G36090, AT2G36571, AT2G36632, AT2G38000, AT2G38870, AT2G39430, AT2G39980, AT2G40116, AT2G40200, AT2G40233, AT2G41178, AT2G41750, AT2G42230, AT2G42320, AT2G43150, AT2G46520, AT2G46535, AT2G47610, AT2G47890,
AT2G48020, AT3G01400, AT3G01472, AT3G02060, AT3G02250, AT3G02740, AT3G02750, AT3G03440, AT3G03726, AT3G03776, AT3G03890, AT3G04840, AT3G05100, AT3G05470, AT3G07320, AT3G08810, AT3G09980, AT3G10760, AT3G11285, AT3G11591, AT3G13175, AT3G13500, AT3G13672, AT3G14240, AT3G14800,
AT3G15520, AT3G16510, AT3G17130, AT3G18250, AT3G18360, AT3G18950, AT3G19320, AT3G19370, AT3G19990, AT3G20820, AT3G22410, AT3G22800, AT3G23450, AT3G24840, AT3G25510, AT3G26770, AT3G27130, AT3G28330, AT3G28590, AT3G28830, AT3G29240, AT3G29773, AT3G31314, AT3G33055, AT3G33058,
AT3G41761, AT3G41979, AT3G42150, AT3G43270, AT3G43583, AT3G44140, AT3G44950, AT3G45965, AT3G49230, AT3G51190, AT3G51930, AT3G52470, AT3G53730, AT3G54450, AT3G54802, AT3G56770, AT3G57400, AT3G57420, AT3G57640, AT3G57780, AT3G58630, AT3G58640, AT3G59052, AT3G59290, AT3G60080,
AT3G60897, AT3G61200, AT3G62590, AT4G01400, AT4G02010, AT4G02420, AT4G03600, AT4G04601, AT4G06700, AT4G06702, AT4G06710, AT4G07915, AT4G07965, AT4G08580, AT4G09300, AT4G09560, AT4G10270, AT4G11870, AT4G11950, AT4G12240, AT4G12290, AT4G12790, AT4G14300, AT4G15020, AT4G15120,
AT4G16040, AT4G17587, AT4G17840, AT4G17975, AT4G18030, AT4G18530, AT4G18670, AT4G19410, AT4G19800, AT4G20840, AT4G21437, AT4G21740, AT4G22290, AT4G22620, AT4G25225, AT4G27720, AT4G28080, AT4G29020, AT4G29240, AT4G29400, AT4G29780, AT4G29920, AT4G31265, AT4G33660, AT4G34280,
AT4G34415, AT4G34480, AT4G34500, AT4G35240, AT4G35320, AT4G36510, AT4G36610, AT4G36970, AT4G39360, AT4G39600, AT4G39760, AT4G39838, AT5G01110, AT5G01250, AT5G01849, AT5G01980, AT5G02450, AT5G02460, AT5G02870, AT5G03030, AT5G03380, AT5G04160, AT5G05090, AT5G06670, AT5G06700,
AT5G09975, AT5G10340, AT5G10410, AT5G11090, AT5G11940, AT5G12940, AT5G14370, AT5G15040, AT5G15581, AT5G15940, AT5G16550, AT5G19570, AT5G19630, AT5G20160, AT5G23955, AT5G24316, AT5G25100, AT5G27095, AT5G27690, AT5G31804, AT5G31821, AT5G32450, AT5G34930, AT5G35760, AT5G35960,
AT5G36210, AT5G38240, AT5G38310, AT5G38600, AT5G38720, AT5G39410, AT5G40450, AT5G40540, AT5G41140, AT5G41450, AT5G41810, AT5G42050, AT5G42860, AT5G43150, AT5G43520, AT5G44220, AT5G44410, AT5G44570, AT5G46260, AT5G47860, AT5G48560, AT5G48730, AT5G50020, AT5G50860, AT5G51590,
AT5G51795, AT5G51800, AT5G51910, AT5G53260, AT5G53270, AT5G55100, AT5G56880, AT5G57123, AT5G60710, AT5G61200, AT5G61350, AT5G61412, AT5G61990, AT5G65170, AT5G65530, AT5G65580, AT5G65740, AT5G67455, AT5G67550, AT5G67640, ATA1, ATBETAFRUCT4, ATCSLA09, ATG18C, AtHB23,
ATHM2, ATMDAR2, ATMS1, AtRZ-1c, AUX1, AVP1, AXR3, AXS2, BAG1, BAM1, BBX13, BCB, BEH1, BGAL3, BGLU3, BLI, BPM1, BRIZ1, BSK7, BUBR1, CAK4, CCD7, CDC48C, CDI, CESA1,
CESA5, CINV1, CIPK4, CLC-D, CLE5, CML41, CNGC18, COG0212, CPSF73-II, CRCK2, CRF1, CSI1, CSLC04, CTL2, CUC2, CYP705A23, CYP707A2, CYP71B10, CYP71B22, CYP86A2, CYP96A5, DEAR2, DEAR3, DPA4, EB1B,
EDA10, EER4, ELF8, EMB2730, EMB3135, ERD3, ERF11, ERF9, ETP1, EXL7, EXPA12, EXPB1, FAS1, FBA6, FBH2, FBH3, FBW2, FH8, FIP1, FLA1, FLA2, FLA7, FLA8, FRD3, FTRA1,
FTSZ1-1, GAE6, GATA9, GATL3, GAUT9, GH9A1, GH9B18, GH9B8, GH9C2, GIK, GolS1, GPAT6, GPP1, GT18, GYRA, HAI2, HAM1, HAM2, HB-1, HIPP27, HLS1, Hop1, HPR3, HSL1, HVA22E,
ICL, IDD12, IDL5, IPK2BETA, IQD23, IQD3, IRX15-L, JMJD5, KCO5, KEA4, KNAT3, KPHMT1, KUP11, LAC10, LACS3, LBD29, LDL1, LGT9, LOX4, LPAT2, LSH10, LSH4, LYM1, MAN5, MAP65-8,
MAP70-1, MCM6, MCM8, MCT2, MDHAR, MEE44, MES7, MIR172b, MLP423, MOL1, MPK20, MRPL11, MSL4, MSR1, MSR2, MTHFR2, MTO1, MUR3, MYB0, MYB3R-5, MYB73, NBR1, NDL2, NEK3, NF-YB3,
NIP6;1, NP3, NRAMP2, NRPD7, NSH3, NTT, OCT5, OFP1, OVA9, P1R3, PAD2, PAKRP1, PAO1, PAO3, PCS1, PDC2, PDC3, PDF1.5, PEX11C, PGA4, PGL34, PHS1, PHT4;2, PIF4, PIP1;4,
PIP5K6, PLA-I{beta]2, PLAT2, PLDBETA1, PLP8, PLP9, PLPB, PME38, PME61, POM1, PPa4, PPDK, pPLAIIIbeta, PPX1, PRA1.B1, PRA1.G1, PSB29, PTAC13, PUB23, PUM20, PUT2, PYL2, PYL7, RABA5E, RAP2.10,
RAS1, RBL3, RBP45B, RD22, RGL3, RIBA2, RIF10, RKF3, RKP, RLK1, RLK902, ROC3, RSZ22, RTE1, RUP2, RWA2, SAHH2, SAM-2, SAUR9, SBT3.3, SCC3, SCL3, SCO3, scpl40, SFC,
SGP2, SHN3, sks5, SLK1, SMT2, SR1, SRC2, SRF6, SS2, SS3, STO, SUVR2, SUVR4, TBL23, TBL41, TCP14, TET9, TFIIB, THFS, TOE3, TPR3, TPS03, TPS5, TRM22, TRM25,
TSB1, TSD2, UNE7, VFB3, VHA-A, WAT1, WES1, WRKY3, XIB, XT2, XTH32, YAB3, YAO, YUC6, YUC7, ZFP8, ZW9

Transcription factor: AT1G01250
